allantois development
Bos taurus, Gene Ontology annotations

The process whose specific outcome is the progression of an allantois over time, from its formation to the mature structure.

Identifier: GO:1905069
Parent terms: is a extraembryonic membrane development
Aspect: biological process
Evidence codes: IEA electronic annotation

Genes annotated directly (1):
- BMP7 (bone morphogenetic protein 7): involved in, IEA
